diphthine synthase activity
Dictyostelium discoideum, Gene Ontology annotations

Catalysis of the reaction: 2-[(3S)-amino-3-carboxypropyl]-L-histidyl-[translation elongation factor 2] + 3 S-adenosyl-L-methionine = diphthine-[translation elongation factor 2] + 3 H+ + 3 S-adenosyl-L-homocysteine.

Identifier: GO:0004164
Parent terms: is a protein methyltransferase activity; is a S-adenosylmethionine-dependent methyltransferase activity
Aspect: molecular function
Evidence codes: IEA electronic annotation

Genes annotated directly (1):
- dph5 (diphthamide biosynthesis protein 5): enables, IEA
